# regulation of skeletal muscle acetylcholine-gated channel clustering

Organism: Bos taurus
Source: Gene Ontology annotations
Aspect: biological process
Evidence codes: IEA electronic annotation

Any process that modulates the frequency, rate or extent of skeletal muscle acetylcholine-gated channel clustering.

Genes annotated directly (1):
- FZD9 (frizzled class receptor 9): involved in, IEA

Further genes annotated to more specific terms (5):
- DAG1 (dystroglycan 1)
- LAMA1 (laminin subunit alpha 1)
- LRP4 (LDL receptor related protein 4)
- MESD (mesoderm development LRP chaperone)
- MUSK (muscle associated receptor tyrosine kinase)

Identifier: GO:1904393
Synonyms: regulation of skeletal muscle AChR clustering; regulation of skeletal muscle nicotinic acetylcholine receptor clustering
Parent terms: is a regulation of receptor clustering
Regulates: regulates skeletal muscle acetylcholine-gated channel clustering
Child terms with annotated genes: negative regulation of skeletal muscle acetylcholine-gated channel clustering (1); positive regulation of skeletal muscle acetylcholine-gated channel clustering (5)
